Gene set: hsa-miR-378d
Species: Homo sapiens
Database: Harmonizome dataset TargetScan Predicted Nonconserved microRNA Targets
Link: http://www.targetscan.org/cgi-bin/targetscan/vert_70/targetscan.cgi?mirg=hsa-miR-378d
Set type: microRNA
Association: target gene-microRNA associations predicted using nonconserved miRNA seed sequences
Measurement: association by computational motif search

Genes (373):
KDSR, PRR20A, CCR7, YAF2, GZMB, VPS53, RPN2, ARFGAP3, PRR20B, ESYT3, RP1L1, GPN1, TRIAP1, ZFPM2, SPATA3, RBM12, CCNP, DMRT1, ELAC1, PRR20C, PTGES3, CHAMP1, KBTBD7, SDAD1, C4orf46,
TMEM245, EPB41L3, CNNM4, UTY, PRR20D, NCAPG, PRR20E, IL33, NEUROD4, SOST, MPP3, PLCXD2, RAB6D, COL6A2, CRLS1, AKAP19, KRT74, AFF1, AGK, PGLYRP4, RBBP9, GABRG2, PIK3CG, CHST2, PSMA1,
TRAF6, KCNIP1, PROK2, SLC7A6, ADCY2, KRT24, SHE, CELSR3, ZNF510, POLR2L, IP6K3, LY6K, ACSF3, GPR156, SLC25A6, NEK1, PRR23C, CTTNBP2, PRDM7, WFDC12, WDR31, SLC44A5, TSHR, NUAK2, CDAN1,
MUCL3, PCSK6, NMNAT1, CCDC125, KIR2DS5, RSPH1, CPD, NKX3-1, DCTPP1, LETM1, CD180, DHX58, SGCZ, SLC7A6OS, KIR2DS3, DHX36, WDR64, MMP8, LIPG, NCAN, TLE2, PRKCH, ZNF557, PSMC2, NDP,
ESRP2, MATCAP1, LRP2, LINC02914, VWA1, FCGR1A, LIX1, CHP2, IPO4, JADE3, PEBP1, PDE6G, CHRNA10, EEIG1, LCE1C, RAPGEF6, ABCF2, VSIG1, ZNF599, RASAL1, SLC9A8, PKD1L2, TRAF5, MSI2, MTAP,
OAS3, CDC42BPA, ZC3H7B, TUBGCP5, GTF2A1L, RAB6A, PHF7, NCBP2, LPCAT4, CNTN5, STON1-GTF2A1L, SLC20A2, SRP19, EMB, CCDC117, JMJD8, CAMKV, ZFP36L2, FOXQ1, AQP8, CYP8B1, VXN, TWF1, UBQLN4, PI4K2A,
WDFY3, HM13, COMMD10, PRPSAP2, FSIP1, RAMP1, SIRPB1, ZDHHC12, SPDYE5, OLIG1, COX15, RAB10, UHRF1, RNF213, ACP1, APOBEC2, CERS3, MSH3, GAB3, PLCB1, PEF1, IRGQ, PRDM9, PIM2, TMPRSS13,
ANP32E, TBC1D12, PTPRT, CACNG8, TBC1D24, RBX1, ERAP1, ATXN7L3B, DNAJB5, SCML1, CDIP1, DNAJC18, RIMS4, NUP58, SEPSECS, ACOT13, C10orf88, PDXP, ALDH3A2, DCK, AGTPBP1, MAOA, IL17RD, FBXO40, SLC6A1,
ALPG, CCDC174, TYMSOS, CYP7B1, ZNF821, ARL10, GPR180, SLC45A2, GET1, HOXB4, EXOC2, KMT5B, AKAP11, PURB, ARHGEF37, LINC01205, DSCAM, GEMIN7, TSPYL4, DPY19L4, SLC25A13, TAF9B, GSPT2, CRACDL, TYW3,
GRM6, USP6NL, PALS2, TRDMT1, RNF125, CIPC, DTYMK, HOOK3, GOLPH3L, GUCA1A, CTNNA1, SMIM5, NRL, SASH3, NAPG, HNRNPLL, ZNF134, EML6, LINC02908, BORCS5, RANBP6, CAPRIN2, STAM2, GNA13, SRGAP2,
RIC1, MBNL2, ZNF705D, CCDC102A, PTPN11, ZNF595, VPS35, NDFIP2, PARP12, NEK4, PHF2, ZNF623, ZNF248, GYS1, PRDM11, GPT2, FLT1, GFPT2, SPPL2B, TAGAP, LEPR, UBL4A, SSPN, IQSEC1, CRIPTO,
LRCH3, POMT2, DAZAP2, DIPK2B, NOX4, ITPRIPL2, ADORA1, MSR1, CAMK1G, MOB3B, DMXL2, ANKRD13C, EPM2A, SLC26A5, SLC2A1, CC2D2B, KRTAP4-12, RIPPLY1, TOR1AIP2, KLK4, RFXAP, RNF150, MAPK9, OR6A2, AHCTF1,
SINHCAF, ADAMDEC1, FAABTP, S1PR1, LPCAT2, ICE2, KCNN3, SYNPO2, BAALC, C4orf33, ENOSF1, EDEM1, ZNF189, ARID5B, DNAJC6, PLAG1, RLIG1, TRIB2, GLIS3, INTS6, DDO, HIPK3, PSMA5, FAM241B, CISH,
TTR, BOLA1, ARL8B, ARAP2, ACSS2, RAPGEF5, HTR3C, RAPGEF3, TOMM20L, GPCPD1, TACC1, APOC2, ADAR, TINF2, ANK3, IGFBP4, NELL1, CYGB, PAK3, ZNF674, PAFAH1B1, PAICS, CHIC1, GLDN, AK9,
TRIM66, LYSET, QKI, TNFRSF10D, B3GAT1, PDCD6IP, RHOU, NECAP2, TRIM44, DEDD, TUFM, VANGL1, WSB2, CCDC121, CCDC3, NT5DC1, OR7D2, STK35, PITPNA, ZNF317, ZNF705A, ZHX1, SIN3B
